TG(14:0/20:4(8Z,11Z,14Z,17Z)/18:3(6Z,9Z,12Z))
Homo sapiens, Harmonizome dataset HMDB Metabolites of Enzymes

Link: http://www.hmdb.ca/metabolites/HMDB42827
Set type: metabolite
Association: protein-metabolite associations by manual literature curation
Measurement: association by literature curation

Genes (34):
- CES1 (carboxylesterase 1)
- DGAT2 (diacylglycerol O-acyltransferase 2)
- PNLIPRP1 (pancreatic lipase related protein 1)
- PNLIP (pancreatic lipase)
- PNPLA3 (patatin like domain 3, 1-acylglycerol-3-phosphate O-acyltransferase)
- SLC27A1 (solute carrier family 27 member 1)
- MOGAT2 (monoacylglycerol O-acyltransferase 2)
- PLB1 (phospholipase B1)
- CPT2 (carnitine palmitoyltransferase 2)
- APOC3 (apolipoprotein C3)
- CEL (carboxyl ester lipase)
- LIPE (lipase E, hormone sensitive type)
- MOGAT3 (monoacylglycerol O-acyltransferase 3)
- LPL (lipoprotein lipase)
- LIPF (lipase F, gastric type)
- CPT1A (carnitine palmitoyltransferase 1A)
- CD36 (CD36 molecule (CD36 blood group))
- APOB (apolipoprotein B)
- PNLIPRP2 (pancreatic lipase related protein 2 (gene/pseudogene))
- MTTP (microsomal triglyceride transfer protein)
- DGAT1 (diacylglycerol O-acyltransferase 1)
- MGLL (monoglyceride lipase)
- LIPC (lipase C, hepatic type)
- P4HB (prolyl 4-hydroxylase subunit beta)
- LIPG (lipase G, endothelial type)
- APOA1 (apolipoprotein A1)
- MOGAT1 (monoacylglycerol O-acyltransferase 1)
- APOE (apolipoprotein E)
- LIPA (lipase A, lysosomal acid type)
- APOA4 (apolipoprotein A4)
- APOA5 (apolipoprotein A5)
- PNPLA4 (patatin like domain 4, phospholipase and triacylglycerol lipase)
- CPT1B (carnitine palmitoyltransferase 1B)
- CETP (cholesteryl ester transfer protein)
